# mmu-miR-328

Organism: Mus musculus
Source: miRecords validated targets

Validated targets (1):
- Bace1 (beta-site APP cleaving enzyme 1): PMID 18986979
